Organism: Homo sapiens
Source: PathWhiz, Enrichment Map gene sets

Genes (15):
PFKL, TALDO1, RPIA, DERA, ALDOA, RBKS, PGM1, PGLS, FBP1, G6PD, PRPS1L1, PGD, RPE, TKT, GPI

Pathway: Glucose-6-phosphate Dehydrogenase Deficiency
Identifier: PW000494
